# abnormal mitochondrion inheritance

Organism: Schizosaccharomyces pombe
Source: PomBase single-locus phenotype annotations

A cellular process phenotype in which mitochondrion inheritance is abnormal. Mitochondrion inheritance is a cellular process that results in the distribution of mitochondria into daughter cells after mitosis or meiosis, mediated by interactions between mitochondria and the cytoskeleton.

Genes whose perturbation gives this phenotype (1):
- msp1 (dynamin family GTPase Msp1): msp1delta (deletion, microscopy) PMID:15710398

Further genes annotated to more specific terms (4):
- dnm1 (dynamin-related GTPase Dnm1)
- num1 (dynein-anchoring factor Num1)
- emr1 (ermes regulator Emr1)
- mmb1 (mitochondrial microtubule binder Mmb1)

Identifier: FYPO:0007274
Synonyms: abnormal mitochondrial inheritance
Parent terms: is a localization phenotype; is a abnormal cellular process
Child terms with annotated genes: abnormal mitochondrion inheritance during vegetative growth (3); abnormal mitochondrion inheritance during meiotic cell cycle (1)
